Organism: Gallus gallus
Source: Gene Ontology annotations
Aspect: biological process
Evidence codes: IBA biological aspect of ancestor; IEA electronic annotation; ISS sequence or structural similarity

Genes annotated directly (2):
- CRY2 (cryptochrome circadian regulator 2): involved in, IBA; IEA; ISS
- FBXL21 (F-box and leucine rich repeat protein 21): involved in, IBA; IEA

Genes annotated directly: involved in, IEA (8):
ATOH7, BHLHE40, ID2, OPN5, PPP1CA, PPP1CC, SIK1, USP2

Genes annotated directly: involved in, IBA (4):
CRY1, LOC395100, PER2, PER3

GO term: entrainment of circadian clock by photoperiod
The synchronization of a circadian rhythm to photoperiod, the intermittent cycle of light (day) and dark (night).
Identifier: GO:0043153
Synonyms: photoentrainment of circadian clock
Parent terms: is a photoperiodism; is a entrainment of circadian clock
